# BCR

Organism: Homo sapiens
Source: NetPath, Enrichment Map gene sets

Genes (86):
CASP9, SOS1, MAPK1, BLNK, FOS, BTLA, BAX, RPS6KA1, SHC1, BANK1, TEC, FOSB, TCL1A, GRB2, FYN, LYN, CD22, CDK7, CD79A, CRKL, CARD11, PIP5K1A, FCGR2B, PIK3R2, ZAP70,
RELA, RPS6KB1, NCK1, STAT1, PLEKHA2, JUNB, PTPN18, CD79B, SLA2, DOK1, GTF2I, IFITM1, MAPKAPK2, VAV1, PDPK1, CREB1, BCL10, MAPK14, RPS6, PRKCQ, IKBKB, BCL6, EIF4EBP1, ITK, GSK3A,
PRKCB, CHUK, CD72, NFATC2, SH2B2, CCL4, JUN, STAT3, LAT2, RAPGEF1, GSK3B, ITPR2, LCK, SOS2, BTK, FOXO3, NEDD9, PIP4K2B, PTPN6, PLEKHA1, PRKD1, CRK, RASGRP3, PLCG1, ATF2,
CYCS, PIP5K1C, HCLS1, PIP5K1B, CDK2, NFATC3, PIP4K2A, CCL3, RB1, MAP4K1, STAP1
